Regulator: RXRB (retinoid X receptor beta)
Species: Homo sapiens
Database: RegNetwork

Targets (167):
AADACP1, ACAA1, ACADL, ACADM, ACOX1, ACOX2, ACOX3, ACP1, ACSL1, ACSL3, ACSL4, ACSL5, ACSL6, ADGRG3, ADIPOQ, ADM, AFF1-AS1, AGT, AKAP13, AMBP, ANGPTL4, ANXA9, APOA1, APOA2, APOA5,
APOC3, AQP7, ARFRP1, ASB2, BABAM2-AS1, BCCIP, C6orf136, CD36, CDS2, CFB, CPT1A, CPT1B, CPT1C, CPT2, CSF3R, CX3CL1, CYP26A1, CYP27A1, CYP4A11, CYP4A22, CYP7A1, CYP8B1, DBI, DLG4, EHHADH,
EPS8L2, ERRFI1, ETFDH, FABP1, FABP3, FABP4, FADS2, FBXL6, FUT2BP, GABRB2, GK, GK2, GPR108, GSTO1, HAMP, HGFAC, HMGCS2, HOXA-AS3, HOXA4, HTATSF1P2, IL1RN, ILK, IRF9, ITGAV, KCNH6,
KMT5A, LBX2-AS1, LETM1, LINC00313, LINC01101, LINC01191, LPL, LSP1P5, MAOB, MAP4, MBL2, ME1, MMP1, NAALAD2, NCOA1, NCOA3, NEDD9, NEURL2, NR0B2, NR1H2, NR1H3, NR1I2, NR2C2, NR2E3, NR4A2,
NRIP1, OBSL1, OLR1, OSGIN1, OTP, OTUD7B, PANK2, PAX8, PCK1, PCK2, PDPK1, PHF8, PLEKHG2, PLIN1, PLOD2, PLTP, POLDIP3, PPARD, PPARG, RAB11B-AS1, RAET1E-AS1, RARA, RARB, RARG, RBKS,
REC8, RNF207, RXRB, SARM1, SCAP, SCD, SCD5, SCP2, SDSL, SERPINE1, SFXN3, SIRT5, SKIL, SLC20A1, SLC27A1, SLC27A4, SOAT2, SORBS1, SPATA25, SPCS1, SPOP, SSBP4, SUN2, TACC2, TAF11,
TET2, TF, THRA, THRB, TIMMDC1, TINAGL1, TLR8-AS1, TMBIM6, TMEM37, TP53INP2, TRMT61A, UBC, UCP1, USP31, USP42, VASN, VDR
